IPC-298
Homo sapiens, Harmonizome dataset Klijn et al., Nat. Biotechnol., 2015 Cell Line Gene Expression Profiles

Set type: cell line
Association: gene-cell line associations by differential expression of gene across cell lines
Measurement: gene expression by RNA-seq

High expression (779):
ANKS1A, FCMR, ATP6V1B2, PCMT1, KXD1, SGK1, RCAN1, AP1M1, MIR1178, FLOT1, SNX8, CBR3, RAB8A, ZNF576, MAD1L1, SUGP1, GIPC1, UBA52, GET3, DUSP10, XRCC1, RAD23A, ARMC9, SGK3, HTR2B,
C8orf44-SGK3, NHSL1-AS1, CIT, ZCCHC17, ATP1A1-AS1, ARMC6, NDUFB7, DDX20, SPAG17, ATP5PB, ANKRD28, ZNF697, HMG20B, POLR3G, CCDC124, LOC100506459, SMG9, CBR3-AS1, MFSD12, MAP1S, GFOD1, PRMT2, LAMTOR5, CFAP20DC, WDR3,
EIF3B, MRPS18A, TTF2, ZNF689, RPL23AP82, YWHAZ, DPH3P1, ATOX1, XKR8, MIR639, RTCA, TRAF3IP2, DDX39A, PITPNC1, ATP1A1, RER1, SNX10, SLC20A1, TDRD7, SLC67A1-AS, STXBP3, VAC14-AS1, BABAM1, TRIR, TTYH2,
IL12RB2, NOTCH2, CYP2U1, BAIAP2L2, VPS26C, MAD2L1BP, APOLD1, DCAF15, TMTC2, GADD45GIP1, SERPINE2, TSLIG3A, DHX37, TFPT, MYO5A, LRRC59, INPP4B, WDR47, QDPR, GNAI3, AFG3L2, MIMS1, FABP5, RPL28, GDAP2,
KAT2B, KLHL21, SNRPB2, SHCBP1, TRPV2, FAM32A, SEC22B, SASH1, SDCBP, EIF3I, MAP3K3, PRKACB, SLC16A6, RAN, LOC440600, DNAAF1, ZNG1E, HACL1, BORCS8, GTF3C6, NRAS, AMMECR1L, SDC3, TECR, MT-TI,
VAC14, RASIP1, LOXL4, CCZ1B, NHSL1, ECHDC1, SLC4A2, FKBP1A, WARS2, SLC18B1, C16orf95, SKIC8, ARSG, TMEM240, BMPR1A, PRR34, LGALS3, NGFR, SORT1, MT-TQ, FARSA, CSTB, SLC27A1, RPF1, CBR1,
CD109, CABLES1, DPY19L3, DDX19A, RAB7A, XYLB, ZNF575, MPV17L2, PRR34-AS1, KPNA2, EOGT, SFSWAP, WDR83, CHERP, MVB12A, CTSK, DDX49, TBC1D14, CDC16, AP1S2, SMIM7, C19orf44, ARHGDIA, MRPL34, BST1,
SLC25A16, MIR3911, AMPD2, GNPTAB, CDK2AP1, RPF2, UBE2S, FLJ37201, C19orf12, SLC17A5, RAP1A, LOC100129931, WDR83OS, TRIM33, HELZ, SHQ1, DTWD2, C19orf53, ST3GAL4, FBXO7, GPR137B, INPP5F, DYNLL1, LOC341056, NUP35,
ELL, FNTB, TBC1D16, TAF13, TDRD3, MC1R, LOC390806, SNORA68, PSMA5, BIN3, EPS15L1, FAM184B, STAM, SLC35G1, GPM6B, NOC4L, LOC100133286, RPS6KA2, CBFB, ISOC2, HK2, FAM86DP, IRS2, IFNGR2, ZNF383,
POLR2F, OSTM1, CAPZA1, RUMY2, ARL9, MLANA, PSMD6, MLXIP, ARPC1B, CHURC1-FNTB, LOC100507554, POLB, HACL2, PRKAR1A, HAUS8, SRRM5, BCAS2, PIP4P2, DCLRE1B, VPS4A, BCL2A1, AARS2, PKN1, TGFBRAP1, BOLA3,
PRMT7, PPP6R1, GSTO1, PRPF18, YRDC, COQ3, UBE3C, SLC24A5, PRNP, DBR1, CKMT2, SCARB1, MED26, HLA-DMA, GPAT4, MIR4435-2HG, TNPO3, MRAP, TIMMDC1, BRI3, ERCC1, SLC1A4, MRPL35, GATAD2A, TIMM50,
SH2B3, SLC5A4, GLUD2, GPR3, KCNAB2, MMADHC, CSRP2, SNHG17, SNORA65, SMPDL3A, RENBP, CIAPIN1, POLR2C, STK4-DT, SNX9, TRAK2, DSTYK, WDFY1, MOSMO, POP4, RPL23AP7, SMS, AUP1, CAPN3, TRDMT1,
ZNF428, LSM2, NACC1, TMEM33, AKAP8, UBXN8, STRIP1, HOXB7, CHAMP1, PTTG1, RAB5C, TAF1C, RWDD1, RTCB, NR2C2AP, DYNLT3, LDLRAD3, PSMD9, CLIC1, IDI2, LPXN, ZNF283, AFG1L, TSEN34, G3BP1,
HSPBP1, SBDS, RNASEH2A, ZNF599, SUMO3, USP16, DNAH12, CALU, ANAPC13, ZC3H13, PWP2, LOXL3, PARVB, SLC39A14, FAM114A1, MITF, TMEM192, MIGA1, CHST6, SCLY, ECD, SCFD2, PCDHGA11, ARL2BP, NDUFV3,
CSDE1, TPCN2, TAMALIN, RP9, PIP4K2A, TCTN2, SVIL, PSMG3, MIR635, POLR1G, NOL6, NUP93, SCUBE3, ETV5, VAT1, GMNN, PSMG1, CC2D1A, RAB8B, COPS7A, GPI, ACP5, TYMSOS, YJU2B, TANGO2,
LYRM2, KDELR2, CHPT1, TEKTIP1, PMEL, LSM4, NFATC2, STXBP1, SNORD12C, EEIG2, UMAD1, SELENON, BECN1, PMS2P4, S100A1, TBCB, MCCD1, KLF9, ETV2, LIPA, SPATA1, CDKN1C, DYDC2, CA14, LOC728715,
RNMT, COPE, SPSB1, NHEJ1, FTCDNL1, RAB38, SNORD83B, EME1, ZNF573, APOO, SLC25A4, MTIF2, C1QL3, ILKAP, DUSP19, KANK1, IMMP2L, AGPAT1, RNF34, PIGF, TSTD3P, POP5, VAMP5, RGS9BP, CCT8,
CHAF1B, BCAS3, SMIM30, CCDC61, TNFRSF14, TYMS, FMN1, PLOD3, SLC25A24, SNRPD2, RP9P, PABPC4, PINX1, FKBP1A-SDCBP2, TRIM2, IFT81, NIM1K, TMEM229B, C3orf49, PHB1, PDSS1, MAPK1, ETHE1, SNRNP35, ZWILCH,
SPRY4, GDI2, RPUSD3, CKMT2-AS1, SLC23A2, MORC3, HPS4, ITGB1BP1, LOC646778, CD74, ZCCHC9, COL9A3, REP15, CLCC1, NUDT1, PYROXD2, EIF3D, CD63, MDFIC, POP1, WIPI1, ELOA-AS1, IL1RAP, ORC6, C2orf42,
DCLRE1C, BAMBI, SYNJ1, ORAI1, PHLDA2, ELOA, RFTN2, UBIAD1, BTD, ZNF106, BTN2A2, MIA-RAB4B, TSPAN14, DCPS, ZNF654, LONRF3, GPNMB, CARD19, KCNE2, ETV1, LIN37, SYDE1, SIN3B, BRME1, FARP2,
MRTO4, MGLL, PCDHGA2, DESI1, POMZP3, SMIM29, SPRING1, PCDHGC3, MXI1, ORC5, PCDHGA5, SYCP3, CLTA, DUSP4, SNHG5, PCDHGA1, PCDHGA6, TFAP2E, ZNF586, PCDHGB1, CNIH3, RPS15, BCYRN1, HLA-DMB, PCDHGA9,
SERINC5, MYO9B, RNF125, BACE2, H2AZ1, PCDHGC4, KARS1, THOC7, WDR46, STYXL1, UBA2, PCDHGA8, YTHDF2, URB1, COPG1, PCDHGB3, PCDHGA3, STOM, PCDHGB6, PCDHGC5, FRMD4B, ABRACL, STX10, GYG2, WDR12,
TXN2, SEC14L1P1, PCDHGA7, NPM3, SLC67A1, WIPF1, EIF2AK4, PCDHGB4, MIR1244-2, IER3IP1, AIMP2, AP3M2, PCDHGA4, PCDHGB2, PLEKHB2, PCDHGA10, AHCYL1, WDR77, SDHB, SRGAP2B, STXBP5, HEY1, PCDHGA12, LYST, ZMYND12,
PSMD1, NCK2, PCDHGB7, MOSPD2, STRADB, RRP1, ZFYVE16, UTP18, ATP5PF, CNTD1, CAP1, PCDHGB5, CLPTM1, TEX10, CAPNS1, ZNF367, DDX19B, RAC1, PYGB, RPL18A, OMA1, ATP6V0A2, MAFF, PES1, FOXN2,
MINDY3, TMEM242, COLGALT1, CDIPTOSP, TTC38, TACR2, CREB3L2, TBC1D7, RNF216P1, LOC100507462, ZNF507, SLAIN2, FKBP7, SNX32, CDK2, GNB4, COPS8, LYPD1, ZCCHC24, ALX3, TRMT1, SNX7, PBK, PEPD, GTF2H3,
FTO-IT1, LOC730257, WDR91, OAF, ST3GAL5, THOC5, SPRY2, GPR180, ARHGAP31, TFB1M, ZNF225, VPS37B, NUS1, MRPL40, STX7, PIK3R2, UAP1L1, LRGUK, SRM, GSN, PWP1, PNO1, LYAR, ATP6V1E1, CYP27A1,
SNRPC, TMEM50B, PTCHD3P1, CD58, PSRC1, LAP3, COMMD8, DNAAF5, BTG3, PIR, C1orf216, VMA21, ANKS1B, NDUFA13, ACOT7, RPS27L, PARVA, JAZF1, ABCB9, PGBD3, ZNF622, VANGL1, VDAC2, LENG1, URI1,
SMIM11, SHC4, EIF2B1, HECTD3, TYW3, SLC7A8, SFXN3, SOD1, PDCL3, SNORD101, ALG6, PIR-FIGF, ASAH1, HTRA2, ANKRD39, ATP6V0B, NR4A2, MCOLN1, RNF144A, SNORD100, CPOX, C1QTNF9B, COX6B1, MMP14, RFC2,
DNAJB1, INTS12, CC2D2A, HMGXB3, PGLS, ANKRD54, CPEB2, KLF16, BATF3, PSEN2, GPR39, SAAL1, GOLGA7B, CTHRC1, ZNF587B, CHCHD3, ZNHIT1, TANC1, RPP30, NUDC, BMP8B, SLC25A26, KLF6, PCOTH, PTPRG-AS1,
PHF19, THAP8, EFCAB10, HAUS7, TPRA1, TACO1, PIK3CB, CNP, MELTF-AS1, SPRYD7, TUBB6, LOC100133091, FIP1L1, LMNA, SLC35E1, NUBP1, SARS1, GPATCH11, CFAP97, IGSF3, PRKAB1, PPP3CC, LPCAT2, PBDC1, MRPL39,
SAT1, HSPBAP1, CEP41, TUBB, TCP1, FARSB, PROS1, TMEM167B, DNASE2, YWHAH, UBAP2, PDE4B, SNORD98, PHACTR1, CNNM3, AKAP3, NIP7, MAP2K2, ROPN1L, RAB3A, PACSIN2, PLEKHF1, SNORD83A, RINT1, AEBP1,
DLEU2L, LRRC58, DTYMK, PLEKHO2

Low expression (739):
LOC100130987, BCAT2, MXRA8, FAM227A, SENP3, CELF1, LOC100288069, LOC100130547, ZNF35, MMP25, PROCA1, CDK10, EOLA1-DT, CFAP44, GSDMB, IFT80, TTC3P1, CLSTN3, MAP4K1, C1RL, CNOT2, LINC00987, TRERF1, ZC3H11A, LTC4S,
MIR877, NPIPA5, PRKCI, CYSRT1, LOC100131347, CLCF1, FER1L4, MYNN, LOC100505666, LOC100131564, MAP3K14-AS1, ADORA2A, RPRD1A, NAA20, CYP2D7, ADAR, GGT1, VPS9D1, CARNS1, PFDN1, MIS12, SEC62, H2BC20P, ZNF740, ARHGAP27P1,
NBPF12, ZNF44, NOTUM, NAA40, INPP5J, PPP1R16A, SLC43A2, TSC22D2, LOC100132731, LRRC8E, NIT1, LOC100505870, ZDHHC11, JPH3, KDM6B, ZNF385C, EXD3, PRDM11, CPSF7, FNDC5, TNFRSF13C, MYH3, MYRF, GPX3, ITGAM,
ANAPC2, ACADVL, VHL, IFT140, TMEM79, CATSPERQ, TSSK4, MAST4, ARFGAP2, MIR93, FNBP4, GPR35, CCDC183, PRKAR2A-AS1, RFX2, KIAA0753, CHRNA10, PHKG1, AVIL, CCDC13, LINC01126, MIR4292, CBX3P2, DENND11, BBS1,
HPD, TRIM41, KPNA4, RNF224, PSD, ANKRD11, SETD5, REM2, SNORD94, DLX4, MYLK2, FAM107B, SLC15A3, ORMDL3, CCDC17, ZNF678, ATXN7L3, MIR324, MPP7, CABLES2, NPC1L1, ZFP62, CTDSPL2, RALGAPA1, KIFC2,
ARHGAP27, ATAD2B, SPG7, DCAF5, SCARNA16, LHX4, LINC00926, ODAD1, CUTALP, LOC100507501, CAMK2G, AIG1, TIGD3, FAM193B, ADGRG4, GLS2, LOC155060, CCDC183-AS1, LOC100130331, TRIM52, GIPR, TAGLN, MIR3916, NTPCR, ARFRP1,
SDHAP1, SMARCC2, FBF1, OCIAD2, LINC00933, ZNF48, LINC01347, SMCO4, SREK1, U2SURP, CREB1, KLHL2, TBC1D10C, MIR4453, STX17, KCTD2, SREBF1, RHBDL1, ZNF443, KCNMB4, ZSCAN29, TMEM225B, CCNL1, MGC15705, FOXH1,
ERCC8, TLL2, MIR570HG, EME2, MIR4712, NCBP3, ABCC1, USP30-AS1, SCAND2P, SCAF11, KIAA1217, LOC100506127, ACACB, SELENOT, MAPK9, LRP5L, DAPK2, FOXP1, KLHDC4, RAB26, ANKEF1, KASH5, DTX4, CDK3, LOC441124,
SLC34A3, ABCA12, MIR548AA1, MAGI1, HCN3, SEMA4B, APBB2, EPB41L4A, PRKAG2, SCARF1, MITD1, MIR4517, WWC1, METTL16, GNAS, AKAP13, PCED1A, SRGAP3, PNKP, TTC9, AMDHD1, NCOR1, THSD4, RAB3IP, WDR73,
SYNRG, TP53BP1, HERC1, CCDC142, TCAP, ZNF620, LAMA5, DYNLT2, LILRB3, TNFRSF25, IZUMO4, SDR39U1, ZNF232, CEL, RAB40C, LINC01431, DENND3, CREBZF, ZBTB46, USP21, CNOT12, SAXO2, GOLGA2P5, FUT2, LOC100287329,
LOC100507131, PLA2G4B, ZSCAN30, PHC3, ANKRD31, EFNA1, MIR3153, ZNF799, TRPV1, VEZT, TTC16, TMEM94, YY1AP1, KLHDC2, FAM120AOS, CATSPERE, ATXN7L3B, SKIL, STAC3, MPI, ARHGAP30, PYGO2, SAMD12, SNORD95, TUG1,
RDH14, ABCC6, MDM4, ALDH2, MST1, SLC23A1, BMP8A, KAT2A, PDCL3P4, NIPBL, ATG4B, ZNF687, TMSB4X, AANAT, SH3GLB2, SRSF5, SLC2A4RG, RGL4, TTYH1, CCNI2, LOC100653061, LRRC69, TRIM16, DNHD1, PIDD1,
PHKG2, CSF1R, KMT5C, TMEM256-PLSCR3, MAN1B1-DT, EVI5L, SLC22A4, JUN, LIME1, PATL2, CLIC2, MECOM, DUSP8, ZNF195, DNAAF8, ERV3-1, BRD8, INSRR, PHYKPL, CATSPER3, CAPN11, FBXL19-AS1, LOC100289511, SLC16A8, ZSCAN31,
WFDC3, CRABP2, ARRDC3-AS1, AHSA2P, ZNF467, TMEM203, MAPK8IP3, MT-TL2, LOC100093631, TMEM132A, OSBP2, SCIMP, MIR4754, KLHL41, TUBGCP4, NHLH1, ZKSCAN8P1, MLH3, VPS39, ZNF251, ZBTB26, OSBP, H2BC5, SMG1P5, CMIP,
MZF1, C2CD3, ZEB1-AS1, KLHDC3, MIR7-1, LMOD1, SMA4, DHX36, SLC39A9, ICOSLG, GALNT10, TRIM17, DDX12P, PRO0611, SNORD51, SLC38A1, NOL4L, TOP1P1, NEURL4, SPPL2B, ARID4B, PDGFB, LOC100130027, MIR570, PRCC,
ZNF710, ANP32A-IT1, C1S, TKFC, ZNF397, EFNA4, AK3, CPSF1, SPATA31H1, PITX1, MB21D2, MAMDC4, ZFP41, METTL25B, CFAP221, ZFC3H1, ZNF554, LOC646214, VPS13B, IL11RA, STX16, CBFA2T2, PCMTD2, TRIT1, NUP210,
PAPPA, APRG1, HERC2P2, DUOX1, CHRM4, DCST2, MAP3K14, ZNF629, EML5, SETD2, EPOP, ASH1L, SOCS7, HECTD4, SSPOP, MAPK15, GDPD3, TMEM41B, MICAL2, EXOC3, PTPMT1, CALCOCO1, ZNF646, ARHGEF4, FAM86EP,
MIR186, RCOR2, LMTK3, ATPAF2, LOC100131373, MALAT1, OSCAR, IL4R, CCDC117, MT-TS2, ZNF189, GPHRA, PLEKHG6, RFFL, LINC00663, MIEF2, RNF166, CASZ1, NFKBIA, FOXP4, ZNF117, ZNF276, NT5C1B-RDH14, GRID2IP, LOC399900,
LOC653160, TET3, RAD51L3-RFFL, GUCA1B, PIP5KL1, LOC646719, SLTM, PDE5A, MUC6, GGPS1, MIF4GD, ZMYND15, SCARNA13, PDE7A, AGRN, PLPPR3, PPIL3, PWWP2B, LOC100289230, GUSBP2, MFAP1, ADAMTS13, IER5, SPATA32, TRIM39,
COL17A1, TSEN54, SCAP, MARCHF6, SEC31B, RPAP3, CIMAP2, PAQR6, EHMT1, PWWP2A, CLK2, GSE1, SELPLG, OGT, KDM2A, WDR26, WHAMMP1, KDM3B, SNAPIN, LOC692247, UBE2Q2P1, TENT4A, LFNG, NUAK1, RMND5B,
KRT7, CAMK2B, ARRDC3, SMC4, ABCA2, GOLM2, WDR90, PHPT1, RSRP1, DNM1, TSC1, JCAD, ERFE, DOCK6, GBA2, ZBTB7B, PGAP3, PITPNM3, TP53, THAP2, DRC3, QRICH2, CSRNP1, PRODH, CDK13,
SNORD37, MAP3K8, GID8, SAXO4, C1QTNF12, C22orf46P, GALNT6, ZNF839, CNOT6, KIAA1958, S100A5, ACSBG2, CXXC5, CHD2, SERP1, ZNF133, DVL2, DCST1, NUAK2, RECQL4, ZNF623, PLEKHG5, CENATAC, NAT9, LOC645513,
TEX19, NKIRAS2, DEDD2, CCDC57, FAM171A1, LIAT1, CAMSAP1, TAS1R3, SPSB3, TFEB, CSAD, USF1, KHNYN, R3HDM2, C3, UNKL, IRF3, TIMM23B, PAN3, ZNF445, RHPN1, HAP1, CCDC150, SMG6, ADPRHL1,
ADAM8, JMJD7-PLA2G4B, TUBGCP6, STARD4-AS1, DOK3, VPS9D1-AS1, ZNF670-ZNF695, DNAJB13, CEP72, ZNF695, AMPD3, NFYB, C1QTNF3, ZC3H12A, UBAC1, RBCK1, EXOC7, PTPN6, SLC33A2, CACNA1G, DDX17, SETDB1, ACKR2, DENND6B, KHDC4,
NRXN2, TMCC1, DLG4, CORO6, DLG1, FAM184A, PCNX1, ATP1B1, NOXA1, LOC171391, RUFY1, FANCA, ZNF692, RNF44, SDC1, KIF21B, MED9, GPX2, RDH12, PHF12, ARGLU1, PAX8, STX1B, MUC1, CYTH1,
INE1, C9orf163, SEC14L1, CENPBD1P, CEP152, CALM3, ZSWIM5, HYAL1, TSPAN5, GPR107, PIAS3, ALS2CL, TLCD2, HCN2, CCDC24, BRD3, RPS17, GPATCH2, FCHSD2, PNISR, ZNF263, ZNF354B, GLIS2, HDAC7, UNC5CL,
SPATA33, TMEM59L, CMA1, IPO9, ARHGAP39, SH2D4A, ANKFY1, LMNTD2, OBSCN, STRBP, RFNG, EPM2AIP1, RPSA2, EIF4E3, NYNRIN, ARHGAP26, FLNB, YY1, LOC100506314, SNORA1, DDX11, PRKAR1B, FOXN3, TMED4, OTULIN,
KSR1, PKD1, IL18BP, FOXO6, SMG1P3, SLC50A1, NCOA3, MAP2K4, TNXB, CNOT8, STAT3, ANKRD65, CREG1, FBXO34, BIVM, TCERG1, RABGAP1, GGA3, PIEZO1, SCNN1D, AFG3L1P, ATG16L2, SLC25A41, TFE3, ZNF165,
ARRDC1, PEX11G, ZNF107, DALRD3, MDM2, PRSS54, LOC100506753, HCG27, SIPA1L3, AP1M2, KRT8, GPBP1, SLC12A7, SLC25A25-AS1, LOC100131691, GAS6-AS1, PDE2A, LOC644656, SPTBN5, KLRA1P, DNASE1L2, RPRD2, BLTP1, BOK, FGD3,
ZNF252P, PACS2, CCDC78, TPR, AP1G2, EPHA10, SMG1, TBX1, BRPF3, CHKB, H2BC21, RHOU, LOC728752, TM2D3
